Gene list: decreased susceptibility to parasitic infection induced morbidity/mortality
Species: Mus musculus (genes given as human orthologs)
Database: Harmonizome dataset MPO Gene-Phenotype Associations
Description: decreased likelihood that an organism will display the expected moribund state caused by a parasitic invasion or from components of or toxins produced by parasites (Mammalian Phenotype Ontology, MP_0010751)
Link: http://www.informatics.jax.org/searches/Phat.cgi?id=MP:0010751
Set type: phenotype
Association: gene-phenotype associations from phenotyping studies of knockout mice
Measurement: association by various assays depending on phenotype

Genes (8):
ANK1 ICAM1 IFNG IL13 IL6R JAK3 MRC1 PKLR
